16762588-Table2
Homo sapiens, Harmonizome dataset GeneSigDB Published Gene Signatures

Study: PMID:16762588
Link: http://genesigdb.org/genesigdb/signaturedetail.jsp?signatureId=16762588-Table2
Set type: PubMedID
Association: gene-PubMedID associations by PubMedID of publication reporting gene signature
Measurement: association by data aggregation

Genes (33):
- AQP1 (aquaporin 1 (Colton blood group))
- ASPM (assembly factor for spindle microtubules)
- BCL11A (BCL11 transcription factor A)
- CCND1 (cyclin D1)
- DAPK1 (death associated protein kinase 1)
- EN1 (engrailed homeobox 1)
- ESPL1 (extra spindle pole bodies like 1, separase)
- FANCA (FA complementation group A)
- GAS2 (growth arrest specific 2)
- GAS6 (growth arrest specific 6)
- GUCY1A1 (guanylate cyclase 1 soluble subunit alpha 1)
- IGFBP2 (insulin like growth factor binding protein 2)
- IRX4 (iroquois homeobox 4)
- ISYNA1 (inositol-3-phosphate synthase 1)
- ITGB4 (integrin subunit beta 4)
- JAG1 (jagged canonical Notch ligand 1)
- KRT15 (keratin 15)
- KRT5 (keratin 5)
- MARCKS (myristoylated alanine rich protein kinase C substrate)
- MARK2 (microtubule affinity regulating kinase 2)
- MLC1 (modulator of VRAC current 1)
- NETO2 (neuropilin and tolloid like 2)
- PCSK1N (proprotein convertase subtilisin/kexin type 1 inhibitor)
- PDZK1 (PDZ domain containing 1)
- PYGB (glycogen phosphorylase B)
- SERPINF1 (serpin family F member 1)
- SLC24A3 (solute carrier family 24 member 3)
- SON (SON DNA and RNA binding protein)
- SOX11 (SRY-box transcription factor 11)
- SOX4 (SRY-box transcription factor 4)
- TOP2A (DNA topoisomerase II alpha)
- WNT5B (Wnt family member 5B)
- ZIM2 (zinc finger imprinted 2)
